congenital muscular dystrophy-dystroglycanopathy type A11
Xenopus tropicalis, Alliance of Genome Resources disease annotations

A congenital muscular dystrophy-dystroglycanopathy type A that has material basis in homozygous or compound heterozygous mutation in B3GALNT2 on 1q42.3.

Identifier: DOID:0111230
Synonyms: congenital muscular dystrophy-dystroglycanopathy with brain and eye anomalies, type A11; MDDGA11; muscular dystrophy-dystroglycanopathy (congenital with brain and eye anomalies), type A, 11; Walker-Warburg syndrome or muscle-eye-brain disease B3GALNT2-related
Parent terms: is a congenital muscular dystrophy-dystroglycanopathy type A
Evidence codes: IEA electronic annotation

Associated genes (1):
- b3galnt2 (beta-1,3-N-acetylgalactosaminyltransferase 2): implicated via orthology, IEA based on B3GALNT2 (Hsa)
